Organism: Bos taurus
Source: Gene Ontology annotations
Aspect: molecular function
Evidence codes: IEA electronic annotation

Genes annotated directly (1):
- WDR1 (WD repeat domain 1): enables, IEA

GO term: actin severing activator activity
Binds to and increases the activity of a actin severing protein.
Identifier: GO:0000513
Parent terms: is a molecular function activator activity
